Organism: Homo sapiens
Source: Enrichr library Rummagene signatures
Set type: gene sets mined from supplementary tables of open-access papers
Resource: https://rummagene.com/

Labelled up (436):
CDON, KCTD12, DIO2, CKB, MB21D2, GFPT2, PXYLP1, FCGBP, MCTP1, LGR4, PLXNC1, NECTIN4, RHCG, TFPI, ANXA1, ADGRE5, S100A9, PDE4B, CLEC4D, CEACAM19, IRF8, LGI2, SULT1C2, PIM1, FAM216B,
CFP, IGFBP3, IRAK3, CADM2, DAPL1, MAP4K4, SEMA4A, CCL3L3, TNFRSF9, NAV3, PPFIA2, TWIST1, PLXND1, ITGAM, SIK1, IL13RA1, CXCL6, RUNX1T1, ADGRF5, NCS1, PDGFRL, PADI2, IGF1, ANXA13, HMGN3,
PDPN, ETV3L, ADAM19, VCAN, GRIK2, ANO3, REL, A2M, USP12, TNFSF15, TLR8, SORCS2, CRIM1, IGFBP5, DIRAS2, SERINC5, RUFY3, DRAM1, SLC1A3, SLC39A8, ASPM, CD93, PSTPIP2, IL12B, CCL4,
RIN3, CXCL1, BMAL2, SLC2A5, THBD, SAMSN1, SHROOM3, CXCL5, ITGA6, ACE, LAMC2, IGDCC4, NABP1, GPR85, GPC6, RARRES1, RSPO1, PKP1, USP13, EBF1, FCAMR, RSPO3, MREG, SCG2, HCK,
PSD3, TNFRSF4, SLC5A3, SFR1, SLC1A2, CLDN1, ITPR1, SPIB, ANO9, CCM2L, SORL1, LAD1, EYA3, TNFRSF18, GPR132, CYRIA, ACOD1, CCL19, TLR5, SSTR2, PTGS2, CXCL3, CXCL2, LPCAT1, EHF,
CALD1, GEM, TTYH2, ST3GAL6, BCL11A, DUSP10, TDRD6, CCL4L2, GPC3, LAMP3, CCR7, LCP2, SNAP25, CASP5, MMP25, C1QA, ALOX5AP, TMEM71, LGALS2, RIPK2, SYNPO, CD40, CPVL, LURAP1L, PTAFR,
SOD2, SLC24A4, DTX4, PIM2, MCOLN2, TIMP3, PTPN1, LGALS3, DRC10, CHCHD6, TSPAN10, ITGA1, CD83, OSM, CMKLR1, TP53INP2, SLC25A40, ADAMTS5, NAV1, KYNU, TNNT2, HMMR, SERPINB9, HPR, NRP2,
TDRD7, IGSF8, HP, FAM110B, SPARC, CNIH3, RAB27B, EFNA5, NFKBIA, FCGR2C, FSD1L, LAMP5, COL8A1, FCGR2A, DLL4, SEMA3A, PXDC1, ALDH2, SERPINE2, INSM1, FAIM, PPARD, SLC4A5, GPRC5B, SMIM30,
HES2, PLGRKT, SLC7A11, SIGLEC15, ADTRP, NBN, C1QC, FRK, PI15, PRCD, RNASE3, P3H2, HORMAD1, MOB3B, ZFYVE16, IFNGR1, MAPK10, LYZ, IDO1, PGA4, GGTA1, CCN2, NDNF, SH3PXD2B, ORM1,
PLD4, G0S2, MMP1, KCNJ2, CCL20, RNF144B, IL31RA, RFX8, COL13A1, ACSL5, PTGER4, SOCS3, KCNQ3, RASSF6, CTSG, ADGRE1, PRKCH, AFF2, RASGRF1, HLA-DQA1, LAT2, NFKBIZ, NPTX2, NIM1K, C1QB,
CD4, THBS1, PRR11, MSANTD3-TMEFF1, NRCAM, GASK1B, SCARF1, MEOX2, CCL3L1, CTHRC1, CD48, IL23A, HLA-DQA2, CCL18, PTGDR, PRXL2B, HECW2, COL15A1, IL7R, TNFAIP2, FZD4, TMSB4X, CRISPLD1, TXLNB, CTSC,
VCAM1, PLAC8, COL4A2, PTGIR, MAMLD1, SHISA3, ITGB8, MAP1LC3A, STC1, CPM, INHBA, IL1B, CLEC4A, CDCA4, IRAK2, C1QTNF1, SIAE, ACKR3, NR4A3, TNFSF12-TNFSF13, PTGFR, CXCL14, GRAMD1A, TNFSF12, FAM151B,
NFKB1, PC, NEDD4L, MPND, NPAS2, RORB, PIGR, F3, PHLDA3, MPEG1, CD44, MS4A6A, RNASE2, ICAM4, BHLHE40, SEMA3C, STAT4, SOCS1, IGFN1, TESC, STK26, EREG, IDO2, FCGR2B, CYGB,
CACNA2D3, DNASE1L3, EDEM1, SNX20, SLAMF1, CLEC4E, DMD, NTN1, ADGRE2, ADCY8, HPN, ORM2, SYNE1, DNAI3, CASP4, MCC, RASSF4, PMP22, PTPRK, TIFA, PGA5, PLA2G7, RHOH, HDAC4, HLA-DRA,
BID, DUSP2, CLEC5A, TFAP2A, ITM2C, CD52, GSAP, PDGFRA, TMEM114, TMEFF1, STEAP3, VEGFC, NTRK3, XYLT1, CCL3, IL15RA, SOX5, CASQ1, SMPD2, HLA-DMA, EVA1A, LY75-CD302, BCL2, EBI3, PID1,
ATP13A3, TNFSF4, ROBO1, DOCK4, ICOSLG, RGS3, PGA3, DAPK1, SLC7A2, MMP8, LRRC38, SLITRK5, GXYLT2, CYBB, UPB1, GJA1, KCNN2, NCCRP1, PDE4DIP, BAALC, CISH, MAP3K5, LY75, SNCAIP, CHST2,
MMP12, RGCC, CGN, IGFBP4, AICDA, GRAMD4, CCL22, MGAT4C, FMN1, MS4A6E, VSNL1, IL1A, GADD45G, TNFRSF14, PLD1, COL19A1, HS3ST3B1, BBOX1, MMP2, TRIM63, IER3, AQP9, IGSF6, CCL2, SPATA9,
TAMALIN, ATP2B1, PLCL1, TRAF1, CNKSR3, COL4A1, TRPM1, CCL4L1, PLAU, ISM1, ABCB5

Set: PMC7511582-Table 1.XLSX-Sheet1-Up Regulated Genes In M Mass Compared To HCMV M Mass
Study: PMC7511582
